Gene set: Degenerative disc disease
Species: Homo sapiens
Database: Enrichr library Jensen DISEASES
Set type: genes associated with a disease
Resource: http://diseases.jensenlab.org/

Genes (33):
- AC005082
- ACAN (aggrecan)
- ADAMTS5 (ADAM metallopeptidase with thrombospondin type 1 motif 5)
- ASPN (asporin)
- ASPSCR1 (ASPSCR1 tether for SLC2A4, UBX domain containing)
- BGN (biglycan)
- BMP2 (bone morphogenetic protein 2)
- BMP7 (bone morphogenetic protein 7)
- CILP (cartilage intermediate layer protein)
- COL2A1 (collagen type II alpha 1 chain)
- COL9A2 (collagen type IX alpha 2 chain)
- COL9A3 (collagen type IX alpha 3 chain)
- CTC-523E23
- CTD-2246P4
- DCN (decorin)
- FTH1 (ferritin heavy chain 1)
- GDF5 (growth differentiation factor 5)
- HTRA1 (HtrA serine peptidase 1)
- IL1B (interleukin 1 beta)
- IVD (isovaleryl-CoA dehydrogenase)
- LINC00917 (long independently transcribed non-coding RNA 917)
- LINC01562 (long independently transcribed non-coding RNA 1562)
- MMP1 (matrix metallopeptidase 1)
- MMP13 (matrix metallopeptidase 13)
- MMP3 (matrix metallopeptidase 3)
- RP11-363G2
- RP11-38F22
- RP4-639J15
- SDC4 (syndecan 4)
- SOX9 (SRY-box transcription factor 9)
- TIMP1 (TIMP metallopeptidase inhibitor 1)
- TNF (tumor necrosis factor)
- VDR (vitamin D receptor)
